Therapeutic Target Database, clinical trial target

Drugs by highest clinical status
Phase 3: Cadi-05
Phase 2: MCS-18 (modulator); OPN-305
Phase 1/2: Lipoteichoic acid (modulator); MALP-2S (modulator)
Phase 1: OM-174 (modulator)
Discontinued in Phase 1: F-50040 (modulator)
Investigative: CBLB-612 (modulator); S-(Dimethylarsenic)Cysteine (inhibitor)

Function: Cooperates with TLR1 or TLR6 to mediate the innate immune response to bacterial lipoproteins or lipopeptides. Acts via MYD88 and TRAF6, leading to NF-kappa-B activation, cytokine secretion and the inflammatory response. May also activate immune cells and promote apoptosis in response to the lipid moiety of lipoproteins. Recognizes mycoplasmal macrophage-activating lipopeptide-2kD (MALP-2), soluble tuberculosis factor (STF), phenol-soluble modulin (PSM) and B. burgdorferi outer surface protein A lipoprotein (OspA-L) cooperatively with TLR6. Stimulation of monocytes in vitro with M. tuberculosis PstS1 induces p38 MAPK and ERK1/2 activation primarily via this receptor, but also partially via TLR4. MAPK activation in response to bacterial peptidoglycan also occurs via this receptor. Acts as a receptor for M. tuberculosis lipoproteins LprA, LprG, LpqH and PstS1, some lipoproteins are dependent on other coreceptors (TLR1, CD14 and/or CD36); the lipoproteins act as agonists to modulate antigen presenting cell functions in response to the pathogen. M. tuberculosis HSP70 (dnaK) but not HSP65 (groEL-2) acts via this protein to stimulate NF-kappa-B expression. Recognizes M. tuberculosis major T-antigen EsxA (ESAT-6) which inhibits downstream MYD88-dependent signaling (shown in mouse). Forms activation clusters composed of several receptors depending on the ligand, these clusters trigger signaling from the cell surface and subsequently are targeted to the Golgi in a lipid-raft dependent pathway. Forms the cluster TLR2:TLR6:CD14:CD36 in response to diacylated lipopeptides and TLR2:TLR1:CD14 in response to triacylated lipopeptides. Required for normal uptake of M. tuberculosis, a process that is inhibited by M. tuberculosis LppM. Cooperates with LY96 to mediate the innate immune response to bacterial lipoproteins and other microbial cell wall components.
Class: Toll-like receptor
Synonyms: Toll/interleukin-1 receptor-like protein 4; TIL4; CD282
Gene: TLR2
Target: Toll-like receptor 2 (TLR2)
